Organism: Drosophila melanogaster
Source: Gene Ontology annotations
Aspect: biological process
Evidence codes: IEP expression pattern; TAS traceable author statement

Genes annotated directly (4):
- bw (brown): involved in, TAS PMID:1783294
- ca (claret): involved in, TAS PMID:1783294
- st (scarlet): involved in, IEP PMID:11294610; TAS PMID:1783294
- w (white): involved in, IEP PMID:11294610; TAS PMID:1783294

GO term: eye pigment precursor transport
The directed movement of eye pigment precursors, the inactive forms of visual pigments, into, out of or within a cell, or between cells, by means of some agent such as a transporter or pore.
Identifier: GO:0006856
Parent terms: is a transport; part of developmental pigmentation
